Transcription factor: PITX1 (paired like homeodomain 1)
Species: Homo sapiens
Database: ChEA3, ARCHS4 co-expression library
Content: the 300 genes whose expression follows the factor's most closely across public RNA-seq samples

Co-expressed genes (300):
HMGN1P14, RHCG, KRT13, RPS3AP46, KRT4, SLC25A48, CRNN, MTHFD2P1, TGM1, TMPRSS11D, GPR85, ZNF688, KLK13, PDGFA, KLLN, CYSRT1, UBTFL9, TGM3, CSTA, SPRR1A, PKP3, KRT78, BCDIN3D, HTATSF1P1, SULT1A1,
ZNF414, TMPRSS11E, SLURP1, SLC60A2P1, EVPL, SCYL3, LRRC37A, PCNX2, DCUN1D3, ARID3A, GBP6, TIMM50, GPR35, EMX2, TMPRSS11B, LRRC69, PPL, MUC21, SCUBE1, RAB12, SHOX, TRIM29, GIPC1, SACK1H, CDKN2A,
RPSAP48, IRF2BPL, RPGRIP1, SPRR2A, SLC25A10, SPATA4, EPS8L1, SPINK5, RNASEH2B, SPINK7, A2ML1, BPNT1, PCDHB1, LY6D, HEPACAM, TMPRSS11A, CNFN, SPRR3, CDKL1, MTA2, AHDC1, NOG, PAGE1, LYPD3, SERPINB13,
SAPCD2, PPP1R14B, FADS3, LYPD4, UBE2S, NTNG1, NIBAN2, PPM1N, GDPGP1, ZSWIM1, LPIN3, SLC2A4RG, SEMA3F, GADD45GIP1, RHOD, JUP, DSG3, TRIM41, SCEL, ZNF598, IQGAP3, BAP1, PGBD4, RPS6KA6, NABP1,
PAX9, SDC3, GRHL3, KLK12, FBXL17, TMEM184A, SENP2, CTAG2, PPARA, PADI1, DNAJB5P1, ADAM15, SCRIB, NFIC, FOXD2, PPDPF, FAM25A, VSIG10L, NCCRP1, LY6K, ASS1, CD47, SAMD11, NR2F6, ATAD3A,
NHSL3, BTBD7P1, GPLD1, NEUROD2, ALYREF, HS3ST1, GBP1P1, PLEKHA3, CDT1, HDGF, PLCD3, TTLL12, DAW1, KCNJ2, DVL1, SH3GL1, CDC42EP1, PKMYT1, MRPL12, S100A16, USF1, IL20RB, RHOXF2B, MARVELD2, MYO15A,
PPP1R13L, IRAK1, GJB2, CLTB, CYCSP35, WNT3, MYO3B, EMP2, PLD5, ZNF66, ESRP2, KXD1, POLR2L, NKD2, ECM1, PPIL6, CSTB, AKT1S1, RNF122, HSPB1, JAG2, HOXC11, PKN3, DLX4, EIF5A,
RHD, EIF5AL1, PRSS21, GJB5, FGF18, NAA10, SPRR2D, LIPH, RPS2, TRAF7, EPS8L2, DYNC2I2, NACC1, DUS1L, GJB3, BOP1, CDC42BPG, CLPTM1L, PHLDA2, AFMID, RARG, PHLDA3, SERINC2, RNF187, CLUH,
JMJD8, MRPS34, RECQL4, GAGE12B, THOP1, HR, LRFN4, ALG14, TTC39C, MMAB, SPRR1B, AQP3, PACSIN3, LRTM1, CRYBG2, TRIP13, KLF5, NME2, UBTFL11, RAB25, PAQR7, EPN3, KLK10, HOXA5, TRIP6,
CNOT12, UBE2M, NEK8, MAP2K2, RPL8, ALS2CL, DDX54, SUZ12P1, USP27X, ZNF750, TRIM72, NDUFV3, B4GALT2, PLEKHH3, MBD3, IER5L, MYBL2, MORC2, DBN1, RPL36, ECI1, MIX23, TRIM16, CNNM2, ACTN4,
LAMA5, RAD9A, CACNA1A, EPN1, RPP25, DNASE1, RSRC1, SCIN, LSMEM2, ENTR1, PRKAR2A, ZNF578, EFR3B, PTK6, LRRC59, SLC52A2, ADRB1, ERCC4, NACA4P, PGP, MAL, VARS1, EI24, RREB1, TFAP4,
PERP, NELFB, PYCR1, MARCKSL1P2, PROM2, CNR2, SLC7A5, PDAP1, B4GALT1, YIPF2, AVPI1, NOC2L, LMNB2, CTU1, ZMYND19, NIFKP4, ZNHIT1, HNRNPL, CENPB, VDAC1P8, RAD52, CCNI2, KRT19, MAST4, IVL
